Organism: Rattus norvegicus
Source: Rat Genome Database disease ontology annotations
Evidence codes: ISO sequence orthology

Genes annotated directly (1):
- Rapgef3 (Rap guanine nucleotide exchange factor 3): ISO from CTD PMID:24218580

Further genes annotated to more specific terms (15):
C3 Mir146a Cfb Cd40lg Cxcl10 Il1b Pecam1 Ccl2 Ifna1 Plaur Cd40 Cxcl9 Cxcr2 Nod2 Ccl20

Disease: Tick-Borne Diseases
Bacterial, viral, or parasitic diseases transmitted to humans and animals by the bite of infected ticks. The families Ixodidae and Argasidae contain many bloodsucking species that are important pests of man and domestic birds and mammals and probably exceed all other arthropods in the number and variety of disease agents they transmit. Many of the tick-borne diseases are zoonotic.
Identifier: DOID:9002098
Synonyms: Tick-Borne Disease; Tick-Borne Infection; Tick Borne Infections
Parent terms: is a parasitic protozoa infectious disease; is a Arbovirus Infections; is a Gram-Negative Bacterial Infections
Child terms with annotated genes: tick-borne encephalitis (2); spotted fever (4); Lyme disease (9); Crimean-Congo hemorrhagic fever (1); babesiosis (1)
